# chr6 apd hap1

Organism: Homo sapiens
Source: Enrichr library Chromosome Location hg19
Set type: genes lying in a chromosome band
Resource: http://hgdownload.cse.ucsc.edu/downloads.html

Genes (115):
- TRIM27 (tripartite motif containing 27)
- HSPA1B (heat shock protein family A (Hsp70) member 1B)
- OR11A1 (olfactory receptor family 11 subfamily A member 1)
- OR10C1 (olfactory receptor family 10 subfamily C member 1)
- MICB (MHC class I polypeptide-related sequence B)
- LOC101929163
- EHMT2 (euchromatic histone lysine methyltransferase 2)
- TRIM31-AS1 (TRIM31 antisense RNA 1)
- RNF5P1 (ring finger protein 5 pseudogene 1)
- HLA-DOB (major histocompatibility complex, class II, DO beta)
- PBX2 (PBX homeobox 2)
- PSMB8-AS1 (PSMB8 antisense RNA 1)
- TRIM10 (tripartite motif containing 10)
- MDC1-AS1 (MDC1 antisense RNA 1)
- MIR6833 (microRNA 6833)
- GNL1 (G protein nucleolar 1)
- HCG4B (HLA complex group 4B)
- LOC100507547 (uncharacterized LOC100507547)
- OR2B3 (olfactory receptor family 2 subfamily B member 3)
- HCG4 (HLA complex group 4)
- TAP2 (transporter 2, ATP binding cassette subfamily B member)
- LTB (lymphotoxin beta)
- NCR3 (natural cytotoxicity triggering receptor 3)
- TRIM26 (tripartite motif containing 26)
- OR2J1 (olfactory receptor family 2 subfamily J member 1)
- HLA-DMB (major histocompatibility complex, class II, DM beta)
- HLA-A (major histocompatibility complex, class I, A)
- SNORD48 (small nucleolar RNA, C/D box 48)
- RNF5 (ring finger protein 5)
- BTNL2 (butyrophilin like 2)
- POLR1HASP (POLR1H antisense, pseudogene)
- HLA-DPA1 (major histocompatibility complex, class II, DP alpha 1)
- LINC01623 (long independently transcribed non-coding RNA 1623)
- FLOT1 (flotillin 1)
- MSH5 (mutS homolog 5)
- OR2J2 (olfactory receptor family 2 subfamily J member 2)
- HLA-DRB1 (major histocompatibility complex, class II, DR beta 1)
- HSPA1L (heat shock protein family A (Hsp70) member 1 like)
- HLA-J (major histocompatibility complex, class I, J (pseudogene))
- TRIM31 (tripartite motif containing 31)
- POLR1H (RNA polymerase I subunit H)
- OR14J1 (olfactory receptor family 14 subfamily J member 1)
- TRIM39-RPP21 (TRIM39-RPP21 readthrough)
- TAP1 (transporter 1, ATP binding cassette subfamily B member)
- MIR3135B (microRNA 3135b)
- TNF (tumor necrosis factor)
- DDX39B (DExD-box helicase 39B)
- NEU1 (neuraminidase 1)
- ATP6V1G2-DDX39B (ATP6V1G2-DDX39B readthrough (NMD candidate))
- NRM (nurim)
- EGFL8 (EGF like domain multiple 8)
- MUC22 (mucin 22)
- GABBR1 (gamma-aminobutyric acid type B receptor subunit 1)
- MAS1L (MAS1 proto-oncogene like, G protein-coupled receptor)
- HCG17 (HLA complex group 17)
- HLA-DPB2 (major histocompatibility complex, class II, DP beta 2 (pseudogene))
- TUBB (tubulin beta class I)
- HSPA1A (heat shock protein family A (Hsp70) member 1A)
- HLA-DQB2 (major histocompatibility complex, class II, DQ beta 2)
- OR2J3 (olfactory receptor family 2 subfamily J member 3)
- DHX16 (DEAH-box helicase 16)
- MOG (myelin oligodendrocyte glycoprotein)
- LINC01015 (long independently transcribed non-coding RNA 1015)
- HCG18 (HLA complex group 18)
- OR2W1 (olfactory receptor family 2 subfamily W member 1)
- NOTCH4 (notch receptor 4)
- ZFP57 (ZFP57 zinc finger protein)
- TRIM39 (tripartite motif containing 39)
- AGER (advanced glycosylation end-product specific receptor)
- SNHG32 (small nucleolar RNA host gene 32)
- RPP21 (ribonuclease P subunit p21)
- MDC1 (mediator of DNA damage checkpoint 1)
- SNORD117 (small nucleolar RNA, C/D box 117)
- HLA-DQA2 (major histocompatibility complex, class II, DQ alpha 2)
- HCG23 (HLA complex group 23)
- LOC100294145
- LOC554223
- SAPCD1 (suppressor APC domain containing 1)
- TSBP1 (testis expressed basic protein 1)
- SNORD32B (small nucleolar RNA, C/D box 32B)
- PRRT1 (proline rich transmembrane protein 1)
- HCG22 (HLA complex group 22)
- LST1 (leukocyte specific transcript 1)
- PSMB8 (proteasome 20S subunit beta 8)
- HLA-H (major histocompatibility complex, class I, H (pseudogene))
- HCG14 (HLA complex group 14)
- LOC101929006
- PPT2-EGFL8 (PPT2-EGFL8 readthrough (NMD candidate))
- AGPAT1 (1-acylglycerol-3-phosphate O-acyltransferase 1)
- VARS1 (valyl-tRNA synthetase 1)
- PSMB9 (proteasome 20S subunit beta 9)
- UBD (ubiquitin like modifier D)
- LSM2 (LSM2 homolog, U6 small nuclear RNA and mRNA degradation associated)
- PPT2 (palmitoyl-protein thioesterase 2)
- MSH5-SAPCD1 (MSH5-SAPCD1 readthrough (NMD candidate))
- SAPCD1-AS1 (SAPCD1 antisense RNA 1)
- MUC21 (mucin 21, cell surface associated)
- HLA-DMA (major histocompatibility complex, class II, DM alpha)
- OR2H1 (olfactory receptor family 2 subfamily H member 1)
- PPP1R18 (protein phosphatase 1 regulatory subunit 18)
- PPP1R11 (protein phosphatase 1 regulatory inhibitor subunit 11)
- HLA-DPB1 (major histocompatibility complex, class II, DP beta 1)
- SLC44A4 (solute carrier family 44 member 4)
- OR2H2 (olfactory receptor family 2 subfamily H member 2)
- MIR6721 (microRNA 6721)
- GPSM3 (G protein signaling modulator 3)
- HCG15 (HLA complex group 15)
- TRIM40 (tripartite motif containing 40)
- MCCD1 (mitochondrial coiled-coil domain 1)
- HCP5B (HLA complex P5B)
- VWA7 (von Willebrand factor A domain containing 7)
- TRIM15 (tripartite motif containing 15)
- ZNF311 (zinc finger protein 311)
- SNORD52 (small nucleolar RNA, C/D box 52)
- RNF39 (ring finger protein 39)
